# Single cell expression cluster 48: Neutrophils - Phagocytosis & degranulation

Organism: Homo sapiens
Source: Human Protein Atlas

Genes (329):
ABHD13, ACAD8, ACOX1, ACP6, ACTR2, ADAM19, ADAR, ADD3, AGFG1, AGTPBP1, AKIRIN2, ALOX5AP, ANKRD13D, ANP32A, AP1M1, AP5B1, APMAP, APOBR, ARG1, ARHGAP30, ARL11, ARL6IP6, ARL8A, ARPC5, ARRDC5,
ASAP1, ASB7, ATP11B, AZI2, BMX, BNIP2, BOD1L1, BST1, C19orf38, C1GALT1, CAB39, CAMTA2, CAP1, CAPZA1, CARD6, CARS2, CCDC125, CCDC126, CCDC61, CCDC88B, CD177, CDA, CDADC1, CDK19, CEACAM3,
CEBPZOS, CEP97, CKAP4, CLDN9, CLEC12A, CLEC4D, CRLF3, CSGALNACT2, CTDSP1, CUX1, CYFIP2, CYP4F3, DCPH1, DDX3Y, DEF8, DGKD, DHRS7B, DNM2, DOCK11, DOCK2, DPY19L3, DYSF, EIF2AK2, ENSG00000255730, ENSG00000269711,
ENSG00000289281, ENSG00000290149, ERGIC2, EXOC6, F5, FAM217B, FAR1, FBXL20, FBXL3, FBXL5, FBXW2, FCAR, FEM1C, FHIP2A, FOLR3, FRAT1, FRY, FUT7, G6PD, GALNS, GAPT, GATAD2A, GCA, GCLM, GMIP,
GNAQ, GNB2, GPR141, GRK6, GSR, GYG1, H2AC6, HACD4, HAPSTR1, HIRA, HK2, HK3, HLX, HMGB2, IGF1R, IL17RA, IL18RAP, ITGAM, JAK2, KBTBD6, KBTBD7, KCNE3, KCTD21, KDM4B, KDM7A,
KIAA0319L, KIAA0513, KIDINS220, KIF13A, KIF1B, KIF21B, KLHL15, LAMTOR3, LBR, LIG4, LIN54, LIN7A, LOXHD1, LPAR2, LPGAT1, LRRC4, MACIR, MAIP1, MAN2A2, MAPK14, MAU2, MBD5, MBOAT1, MCEMP1, MCMBP,
ME2, MED12, MEGF9, MFN2, MGAM, MGRN1, MMP9, MNDA, MOSPD2, MSH3, MSL3, MSRB1, MTG2, MTMR3, MYH9, NADK, NBEAL2, NCF1, NCF4, NCOA2, NCOR1, NDST1, NFE2, NFYA, NLRC5,
NLRP12, NMI, NPTN, NQO2, NRDE2, NT5DC3, NTNG2, NUP50, OR56A1, ORAI2, OXER1, P2RX1, PADI4, PAG1, PCGF3, PCMT1, PCMTD1, PCSK9, PCYT1A, PDK3, PEAK3, PECR, PFKFB2, PFKFB4, PGD,
PGK1, PHKA2, PIK3CA, PIK3CB, PIK3CG, PLBD1, PLPPR2, PPM1M, PPP1R12A, PPP1R3D, PPP2R5A, PRDM10, PRDM5, PRPF18, PSTPIP2, PTAR1, PTBP2, PTBP3, PYGL, QPCT, QTMAN, RAB18, RAB19, RAB33B, RAB3D,
RAC2, RAD23B, RANBP9, RAP1GAP2, RASGRP4, RBL2, RGL4, RIOK3, RNF10, RNF145, ROCK1, RP2, RPH3A, RSBN1, RTF1, RTF2, RTN3, S100A12, SCYL2, SDF2, SDHAF3, SELL, SETD1B, SFXN1, SH3BP5L,
SH3KBP1, SIGLEC5, SIRT5, SKAP2, SLC22A15, SLC25A40, SLC2A3, SLC36A4, SLC37A3, SLC67A2, SLC71A2, SLCO4C1, SNX27, SOS2, SPTLC2, SRBD1, STIM1, STK26, STK38, STX3, STXBP5, SULT1B1, SYNE1, SYNE2, TADA2B,
TAOK1, TBC1D10B, TDRD9, TENM1, TIRAP, TLE4, TM9SF2, TMEM33, TMX4, TNPO3, TNRC18, TOR1B, TRAFD1, TRAPPC14, TRIM21, TRIQK, TRPM2, TSPAN2, TTPAL, TYW5, UBE4B, UBLCP1, UBN1, UBQLN2, ULK1,
UNC13D, USP10, USP3, UTY, VAMP3, VAV3, VBP1, VCPIP1, VNN1, VWA8, WBP4, WDFY3, WDTC1, WIPI1, XRCC5, YWHAB, ZBTB37, ZC3H7A, ZDHHC17, ZNF106, ZNF282, ZNF354A, ZNF407, ZNF467, ZNF516,
ZNF770, ZNF787, ZRANB1, ZYG11B
